GO term: adenyl ribonucleotide binding
Species: Dictyostelium discoideum
Database: Gene Ontology annotations
Description: Binding to an adenyl ribonucleotide, any compound consisting of adenosine esterified with (ortho)phosphate or an oligophosphate at any hydroxyl group on the ribose moiety.
Identifier: GO:0032559
Parent terms: is a adenyl nucleotide binding; is a purine ribonucleotide binding
Child terms with annotated genes: ATP binding (733); AMP binding (4); cAMP binding (15); ADP binding (4)
Aspect: molecular function
Further genes annotated only to more specific terms: 749
Evidence codes: IEA electronic annotation

Genes annotated directly (1):
- atp1: enables, IEA
